Organism: Dictyostelium discoideum
Source: Gene Ontology annotations
Aspect: biological process
Evidence codes: IEA electronic annotation

Genes annotated directly (2):
- DDB_G0288299: involved in, IEA
- DDB_G0288305 (SNO glutamine amidotransferase family protein): involved in, IEA

Further genes annotated to more specific terms (2):
- DDB_G0278107 (pyridoxamine-5'-phosphate:oxygen oxidoreductase)
- pykA (pyridoxal kinase)

GO term: vitamin B6 biosynthetic process
The chemical reactions and pathways resulting in the formation of any of the vitamin B6 compounds; pyridoxal, pyridoxamine and pyridoxine and the active form, pyridoxal phosphate.
Identifier: GO:0042819
Synonyms: vitamin B6 anabolism; vitamin B6 biosynthesis; vitamin B6 formation; vitamin B6 synthesis
Parent terms: is a water-soluble vitamin biosynthetic process; is a vitamin B6 metabolic process; is a pyridine-containing compound biosynthetic process
Child terms with annotated genes: pyridoxine biosynthetic process (2); pyridoxal 5'-phosphate biosynthetic process (4)
